Organism: Pseudomonas aeruginosa PAO1
Source: Gene Ontology annotations
Aspect: cellular component
Evidence codes: IEA electronic annotation

Genes annotated directly (1):
- PA4430 (cytochrome b): part of, IEA

GO term: respiratory chain complex III
A protein complex that transfers electrons from ubiquinol to cytochrome c and translocates two protons across a membrane. The complex contains a core structure of three catalytic subunits: cytochrome b, the Rieske iron sulfur protein (ISP), and cytochrome c1, which are arranged in an integral membrane-bound dimeric complex; additional subunits are present, and vary among different species.
Identifier: GO:0045275
Synonyms: complex III; cytochrome bc(1) complex; cytochrome bc1 complex; ubiquinol-cytochrome c oxidoreductase complex; ubiquinol-cytochrome-c reductase complex
Parent terms: is a cytochrome complex; is a respiratory chain complex; is a transmembrane transporter complex; is a oxidoreductase complex
